Organism: Mus musculus
Source: TFLink, small- and large-scale evidence (part 2 of 2)

Targets, continued:
Styxl1 Tmed4 Slc25a12 Rfx7 Phpt1 Maml1 Faf2 Sfxn4 Mdp1 Akap5 Eps15l1 Ccnb2 Pot1a Lrr1 Trim6 Gtf3a Fastkd5 Get3 Abhd17a Slc25a32 Pak5 Dnm2 Triobp Acap2 Skic8
Orc5 Cwc27 Cryz Mex3c Rgs17 Nmt1 Chkb Creb1 Btbd6 Mtnr1a Gfod1 Gpr180 Dxo Cox14 Gm20449 Metrn Lrrc14 Rpl30 Gzf1 Usp45 Zfp58 Epcam Zxdc Adgrl4 Drosha
Iba57 Prr23a3 Pdia6 Mdh2 Mbd6 Armcx2 Erlin2 Clk4 Mbtps1 Gtpbp10 Ankrd12 Txnl4a Mycbp Snapc3 Ly6g6c Mxd4 Cdk17 Aacs Rnps1 Kpna2 Pex12 Blvrb Tmem120a Evi5l Swi5
Cxcr6 Cacnb4 Ankzf1 Fam135a Kyat3 Sin3a Mis18bp1 Sesn2 Lnpep Myorg Rps19 Rad23b Slc35b1 Thap7 Usf1 Txnip Prkag2 Fbxl9 Ralgps1 Cfdp1 Ube3b Elavl2 Stk4 Zfp975 Tmed6
Ninl Zmat1 Ascc1 Gzmb Tceanc Pclaf Pdp1 H2ac12 Tdp2 Myo9b H2bc7 Sp3 Ccs Mapk7 Kdm4d Tm2d2 Ephb1 Dnm3 Zfp112 Ccdc18 Smdt1 Las1l Scarb2 Cotl1 H2az2
Grn Upf2 Ssx2ip Virma Sppl2b Plac1 Rad1 Anp32e Ewsr1 Cdk4 Adnp Men1 Nol11 Ino80c Dmrtc2 Kctd10 Rbm48 H3-3a Gm43720 Chchd7 Col1a1 Cfap58 Zfp280b Tnfaip3 Mycn
Cldn12 Aasdhppt Brms1l Utp11 Cby1 Tlk2 Birc3 Cfap97d1 Mtrf1l Cep162 Zfp28 Acadsb Mrpl46 Eif4a2 Cdc16 Gtf2h5 Traf2 Kif18a Nxf1 Mims2 Commd3 Trap1a Mrps16 M6pr Zbtb37
Ppef2 Fkbp1a Zfp428 Prl4a1 H1f3 Ppm1l Ski Rpl38 Sesn3 Amz2 Rnft2 Snrnp40 Nabp2 Hdgfl2 Kcnn2 Nedd4l Gtf2a1 Lbr Enkd1 Iqcg 4930553M12Rik Alcam Cpsf4 Fam227b Srpra
Brpf1 Tbc1d17 Fbxo27 Ndufb11 Nop58 Fam111a Or10j27 Arrb2 Oxsr1 Cdnf Arrdc2 Api5 AA474408 Xxylt1 Eci2 Ankrd17 Polr2a Zfyve26 Nasp Fos Zap70 Mrps2 Zfp2 Vbp1 Sox4
Prps1l3 Thop1 Syn1 Dusp10 Ubr7 Emc2 Anapc2 Pole Dop1b Nup133 Zmym4 Tmem143 Gnas Gstp2 Ccdc28a Lpcat3 Prr15 Ormdl3 Msx3 Ppp4r3a Imp4 Hspd1 Armc10 Uap1 Il12rb2
Crybg2 Tmem33 Birc6 Zfp512 Irx3 Rab40c Atp1b3 Cfap97 Trmt1l Adcy7 Ube2d2a Atp6v0a2 Kat7 Mrpl18 Mtap Ppp1r15a Lias Clspn Ap5m1 Ubald2 Dync1li1 Rab23 Mcm2 Pop4 Gm20431
Mapkapk5 Nudt22 Atp6v0b Prdm15 Nfyc Asphd1 Ctnnbl1 Cox7a1 Mapk1ip1 Zfp267 Cant1 Zbtb21 Dnase2a Stk40 Dusp11 Snap47 Nipal3 Arl6ip5 Spc25 B9d1 Evl Gtf2e2 Cdh18 Cdr2 Plekhm1
Ap3s1 Cabin1 Csnk1g2 Cfap210 Riox1 Fnbp4 Tmem127 Gna15 Pwp1 Pdia3 Mcts2 Spryd4 Ccdc202 Hmgn3 Trbv1 Ddx23 Fra10ac1 Tia1 Gpr137 Ecsit Setd1b Atr Cep95 Gpr137c Cnih4
Chic2 Pcnx4 I0C0044D17Rik Arl13b Ccdc34 Ndufs3 Zscan20 Phf23 Fto Mknk2 Chchd4 Zfp141 Plekha8 Selenot Canx Syngr4 Ppp1r12c Gmpr2 Atp5mj Mapre1 Atp5po Ckb Kif6 Pank3 Cavin1
Sh3gl3 Gm16253 Igfbp4 Fam162a Zfpl1 Fkbp7 Synj2bp Ier5 Carhsp1 Vkorc1l1 Dpcd Lrrc28 9430015G10Rik Ttc38 Zfp281 Foxj1 Fbxl6 Galnt2 Srgap2 Uprt Tpm3 Chchd2l2 Gtf2f2 Gtpbp1 Prkcb
Bicdl1 Cdh1 Mrps33 Psmb2 Triap1 Hpcal4 Slc9d1 Cul4b Nfat5 Eif5a Osgin2 Zfp367 Oxsm Tecpr2 Gm10722 Map3k14 Ndufs8 Ahcyl1 Pou3f2 Pfn4 Taf13 Zbtb8b Snapc5 H2ac22 Mib1
Otub1 Ikbip Mrpl2 Pcif1 Rpl11 Dnajb2 Arl6ip1 Sgsm1 Rtn3 Recql Arhgap30 Tmed3 Lin37 Polr1a Rpl13 Sart3 Trib3 Dnajb3 Phrf1 Spink10 Ttc5 Stard7 Dnajc30 Dctn5 Anapc11
Nup88 Noazfp Brwd3 Zfp664 Slc16a6 Mrps12 Lrrc8a Zfp41 Tcp11l2 Eipr1 Cyrib Prr23a1 Stt3a Hspb1 Zfp809 Pcmtd2 Mynn Miga2 Dmac2l Pdcl Chaf1a Rnf40 Cacnb3 Hdgf Tbc1d9b
Cacna1b Kif2c Eml4 Top3a Rab26 Trib2 Eapp Jmjd4 Tma16 Kcnj10 Fasn Lmnb1 Wrap53 Fam76a Smarcad1 Nfkbil1 Asb7 Slirp Ubl3 E4f1 Luc7l2 Rad51b Acat1 Cntrob Hsd11b1
Ctnnal1 Dyrk3 Zfp687 Nek2 Rptor Naa30 Fa2h Nubp2 Elavl3 Tmem126b Dhrs9 Pls1 Fbxo45 Cenpp Csnk1g3 Tnrc6b Gucd1 Syf2 Gm20458 Calm3 Nup50 Rps19bp1 Mt1 Ptp4a3 Pex16
Cyld Ctsf Khdc4 Ccnb1 Gpx4 Rcl1 Snrnp25 Nedd8 Slc39a11 Cyren Gm28043 Ankrd24 Zbtb26 Tmed5 Bivm Zfp110 Pitpnb Nfxl1 Cspp1 Rnf227 Abtb3 Atad5 Dgat2 Pex13 Tmem219
Tmf1 Ptch1 Hagh Rpl10 Clcf1 Eaf1 Tpra1 Ercc1 Josd2 Rc3h2 Sec31a Mitd1 Edf1 Anapc5 Eif5b Jtb Gm21992 Nceh1 Upf3a Dlg4 Pard6a Ppp2r2d Fam216a Cd82 Pgd
Gbf1 Slc41a1 Rbm17 Sarnp Mtmr10 Eef2 Tfpt Gripap1 Odad3 Ddx59 Mef2c Adam10 Zik1 Tnpo2 Zfat Ppp1r35 Litaf H2az1 Bend4 Maneal Hykk Dctn2 Hsf2 Cma1 Zc2hc1a
Tepsin Rangap1 D8Ertd738e Uhmk1 Tm9sf4 Pten Kcnt2 Tmem170 Zfp11 Ddhd2 Srd5a1 Aifm1 Lilra5 Ccdc146 Stxbp3 Glb1l Rfc2 Dnmt3a Asah1 Nsun4 Cse1l Zfp563 Akap8 Rab11b Il18r1
Timm17a Kat5 Eef1d Crebrf Arhgef10l Rnf41 Fen1 Spg7 Meis2 Wdr38 Cyfip2 Pinlyp Slc30a6 Def8 Cenpo Naa10 Vps39 Ccdc71l Sdcbp Ogdh Ftl1 Cldn11 Aldoa Gclm Bptf
Rad51 Tmem63b Exosc7 Gfm2 Septin7 Cited2 Kmt2b Siah1b Upf1 Cenpu Chka Tomm6 Limd2 Sfmbt2 Exosc4 Pan3 Uchl1 Rfx1 B230217C12Rik Stambp Plk3 Rbl1 Ipo11 Cnnm3 Smarca5
Snapin Nras Scai Gabpb1 Mylip Dgki Prdx1 Rab5b Zc3h10 Plk1 Proser1 Pdcd7 Fam219b Tubd1 Egr2 Tcf19 Max Zfp120 Gm5141 Clptm1l Dhrs7b Zfp119a Tbc1d23 Agps Ddx51
Polr3b Derl2 Utp3 Ercc8 Arhgap22 Tcp11 Efl1 Sgms1 Pdcd5 Thoc1 Atp6v1c1 Bmp8a Pisd Ecd Ppil2 Tmem167b Cmip Rab4b Zfp526 Dock9 Sesn1 Ccnd2 Gramd2a Ggnbp2 Bbx
Znrd2 Picalm Mier2 Prcp Cand1 Kif23 Abhd2 Aamdc Dynlrb1 Tmem229b Cpox Usp19 Erh Cbfb Orc4 Cks1b Bud23 Eif1a Zfp446 Stc2 Gm7008 Fbxl2 Fgfbp1 Vgf Ndrg4
Cisd2 Thumpd1 Hydin Gm20715 Gm26938 Sec61b Npas2 Kdm2b Armc9 Phospho2 Ppig Patl1 Golga2 Wdr6 Lonp1 Atp2c1 Ccdc126 Abca17 H2ac13 Rab2b Gnb2 Pak1ip1 Haus7 Tdp1 Nucb1
Yy1 Plagl2 Frmd5 Akap11 Oas1b Bloc1s4 Shoc2 Snai2 Ppp6c Anxa5 Fam114a2 Nrg4 Dffb Cyp2u1 Onecut2 Pdap1 Eid1 Sfrp1 Mto1 Tspyl1 Rbbp6 Gpm6a Nphp3 Lipt2 Cfap20
Mff Nphp4 Ggnbp1 Pik3c3 Gm2a Exog Aurkc Zfp667 Tmx3 Tmed2 Uba6 Chtop Gmfg Pigm Slc75a1 Ap2s1 Man1c1 L3mbtl2 Srp68 Tle4 Rnh1 Rab3gap2 Fgd6 Itgbl1 Mapk6
Bcar3 Nrxn3 Snx17 Kbtbd8 Pcnx3 Upp1 Cables2 Sh3bp5 Borcs5 Cpsf6 Pygo2 Thy1 Top1 Cox8a Pwwp3a Rara Suv39h1 Cetn4 Tmsb15b2 Nktr Cat Iglon5 Ptprr Asph Irf2
Rusc2 Rpl18 Nek4 Hpf1 Eif2b1 Ift27 Pou2f2 Rpl6 Cmklr1 Telo2 Stap1 Otub2 Rgl1 Or4c15b Pabpc1 Gm28539 Wdfy1 Cntrl Arhgap21 Saraf Dclk2 Msl2 Ap1ar Irf8 Slc9a1
Nol7 Mtco1 Sgta Pkp4 Kdm6a Pitx3 Mtmr4 Ift22 Wwp1 Ubxn11 Gtpbp4 Taf15 Il11ra1 Supv3l1 Ears2 Mtmr12 Tent2 Arhgef9 Gria1 Kantr Mex3b Ddx54 Kctd18 Arih2 Crot
Zfp560 Bcl2 Pfdn2 E2f6 Atg4a Rbbp7 Akirin2 Psma2 Ppp6r3 Tmtc3 Hsph1 Rwdd2a Cab39 Aip Epb41l4b Isoc2b Tatdn2 Scaf1 Gemin4 Spdl1 Haus6 Cep295nl Rcn3 Trub1 C1galt1
Cct3 Errfi1 Gopc Mkrn1 Ermp1 Pm20d1 Agpat1 Tnfaip1 Noc4l Smu1 Rex1bd Cep131 Ipmk Scamp4 Lactb2 Ralb Ubxn4 Lpin1 Batf Cox5b-ps Mesd Mttp Rpl5 Tpm2 Rbm18
Ferry3 Pim2 Kdm3b Ripk2 Mbnl2 Fyn Snx3 Pgam5 Arfgap1 Zfp810 Calr Anp32a Sox11 Dbi Rab40b Cd68 Ggta1 Tmem203 Impa1 Atf6b Ccng1 Wdr73 Fam117b Dnajb9 Ubp1
Nt5c3 Lama4 Whr1 Znfx1 Ccdc47 Castor2 Phf20 Plpp1 Kdm5a Rhog Miip Ercc4 Gtf3c5 Fbxw2 Ostf1 Actn3 Nptx2 Polr1b Garin5a Tctn3 Alkbh3 L2hgdh Prpf4 Sugt1 Wdr12
Lhfpl7 Dhcr24 BC051142 Tnfrsf21 Syngr1 Rpl14 Ndufs6 Capzb Trafd1 Ankrd13a Kdm1b H2aj Arhgap26 H2ac7 Extl3 Zfp950 Garem1 Stx7 Coro1c Slc49a4 Toe1 Diaph3 Pcid2 Twsg1 Mnt
Atrip Arhgef5 Vps35 Tars1 Cnst Mrpl39 Marf1 Tpst1 Ddx20 Trmt1 Hexb Tm7sf2 Pex19 Map6 Nr4a3 Pif1 Scrn3 Tcta Gm20422 Dcbld2 Ssr3 Ccdc59 Eef2kmt Ccdc17 Utp6
Tsen2 Aagab Arhgap12 Nme2 Kbtbd7 Rhobtb2 Pla2g6 Rpusd3 Rnd3 Ackr4 Or5t5 9130230L23Rik Rad51d Ncan Ptpn13 Tob1 Rundc3a Fitm2 Cers4 Fscn1 Eif3k Prr11 Zfp1005 Mthfr Nfatc3
Pcnt Atf5 Ppan Catsper2 Enc1 Ube2f Poc5 Noa1 Enox2 Arl2 Cebpg Map3k3 Tasor Upf3b Appbp2 Rars2 Gstt3 Tpcn1 Csnk2a1 Gata2 Xpo4 Tbl2 Ube2w Dyrk1a Iqgap2
4930550C14Rik Aph1a Pip4p1 Kdm5b Cdca5 Bpnt1 Msh5 Dcaf7 Pms1 Ulk1 Zfp821 Maskbp3 Mcm3ap Khk Slc45a4 Sp2 Lsm11 Nxpe3 Atf7ip Ganab Slc35e2 Pik3cg Lbhd1 Ric8a Rab28
Gtf2h2 Ccdc116 Sp9 Actl6b Rragc Fzr1 Rsad1 Ranbp3 Tbrg4 Kansl3 Top1mt Hk2 Map7d1 Rps20 Zswim7 Rps26 Strn3 Itgal Rragb Actr5 Mrpl42 Abcc10 Smarcc1 Podxl2 Crmp1
Btn2a2 Psme3ip1 Or12j3 Qtrt1 Mfap1a Ahsa2 Cgn Mrpl34 Cpap Ppcs Lsm1 Ankra2 Invs Ints10 Slc25a16 Popdc2 Mical2 Ganc Kif16b Ptrh2 Traip Zfp655 Tut7 Caml Sec22a
Dhdds Ttll10 Cisd1 Mgat4a Ark2n Large1 Nudt13 Tubgcp6 Pom121 Gtf3c6 Fancc Exosc5 Stau1 Prdm1 Hmbox1 Osgepl1 Izumo1 4930469K13Rik Usp25 Gls Nudt16l1 Dmac1 Spred2 Gfpt2 Slc30a5
Mta2 Hspbap1 Gm10842 Mfsd11 Atxn1 Senp2 Fv1 Prkab1 Pycr1 Six5 Mea1 Unc13a Itgb1bp1 Bcl2l1 Cdc123 Zdhhc9 Idh3b Gla Mpzl1 Btg1 Acaa2 Hes1 Serp1 Dhtkd1 Tuba3a
Zfp786 Slc2a8 Nsa2 1700018B08Rik Wbp1 Wdpcp Pigyl Kdelr1 Klf2 Aurka Glb1l2 Uros Atg12 Dnaaf4 Spata17 Tars2 Ddx42 Slc16a13 Xcl1 Alg9 Kmt5a Rsrc2 Eri1 Zbtb7b Tll2
Fance Vcl Nmrk1 Polr2k Mlh1 Zfp345 Thumpd3 Sf3a3 Hps4 Zcchc17 Rnf34 Dtx2 Ppp6r1 Kifbp Mief1 H2ac6 Foxred1 Slbp Mrpl37 Pip4k2b D2hgdh Usp8 Ywhaz Msantd1 Trmt10a
2310033P09Rik Txk Idh3g Cnot3 Ibtk Cc2d1b Map3k15 Ckap2 Slc25a27 Acsl4 Mdm2 Tmem53 Timm44 Mis12 Rexo5 Anapc13 Irf9 Cebpa Cbx8 Lsm5 Alkbh6 Cmtm6 Slc1a4 Mvd Naa12
Nup58 Ddit3 Elp5 Mmab Alkbh1 Erg28 Dgkz Zbed6 Ier5l Zfp219 Lrrc45 Sf3b2 Ankrd46 Creb3l3 Apba3 6430550D23Rik Fam229b Pan2 Eno1 Mettl1 Zbtb11 Ptrhd1 Cox7b Fbxl3 Pign
Gas2l3 Urm1 Isy1 Cul3 Trappc10 Zfp606 Bscl2 Nxt1 Frg2f1 Sf3b4 Brwd1 Riok3 Atp6v0c Atosa Katnal1 Slc22a5 Arhgap28 Rpl13a Psmd6 Pomt1 Chchd2 Ebag9 Gid8 Gpatch8 Mycbp2
Med29 Zfp12 1700064H15Rik Cope Gatc Zfp1008 Nhlrc3 Kcnh1 Rnf6 Selenoi Nsd2 Vps18 Kif21b Ccm2 Vma21 Tfb1m Nsun6 Casq2 Adpgk Bop1 Rcor1 Kcna1 Mllt1 Srm Stag3
Slc46a3 Cenpx Rfc4 Atxn7l3b Nudt5 Cks2 Lgmn Gm20521 Slc20a1 Gm2381 Cxxc1 Tlcd2 Sim1 Elof1 Cct4 Ighmbp2 Fam53a 1700056E22Rik Rabl6 Coq2 Zfyve1 Katnal2 Fkbp8 Rrp12 Iqgap3
Ikzf5 Prim2 Ccdc163 Rnd1 Pax6 Moap1 E2f2 Aldh3a2 Rbm4 Dcaf4 Cetn2 Wac Morn2 Ncdn Galnt18 H2ac23 Dda1 Itgam Lmbr1l Nradd Raly Gorasp2 Cmc1 Tspan15 Gpatch2l
Zbtb41 Gadd45g Pkn3 Cystm1 Atp6v1h Tmem106c Rpl36 Slc2a1 Fkbp3 Adss2 Cep63 Cdc34 Nme1 Hprt1 Ptk2 Rab7 Mrm3 Papolg Pja2 Ddias Tmx2 Secisbp2 Kctd2 Pbxip1 Ttyh1
Tomm7 Rufy3 Rccd1 Pals1 Zfp74 Ciart Sel1l Plekhj1 2810408A11Rik Cul4a Usp2 Tigd5 Dohh Ado Rftn1 Hikeshi Exosc8 Ndufa6 Rab14 Mrpl14 Zcchc7 Taf6l Myo1e Stk25 Gramd1a
Gtf3c3 Septin9 Prmt2 Ung Tbc1d10a Pagr1b Ugt1a6b Chd6 Fdxr Hmgn2 Ube4b Ctbp1 Kiaa0895 Gnpat Bicd2 Plcl1 Appl2 Ugp2 Bmp6 Rtel1 Pnrc2 Mcph1 Opa3 Mocs2 Vav2
Sec22c Ndc80 Galr3 Rhebl1 Fth1 Rpl36a Pms2 Zfyve27 Brms1 Stom Cfap44 Atp5f1d Fzd8 Vmn2r89 Pnkd Mybl2 Wrnip1 Ehd3 Mtfr1 Glipr1 Guk1 Helb Fam221b Stx1a Rita1
Arpc5 Rnf44 Agfg2 Mtm1 Ints5 Tmem106b Xrcc4 Atad3a Erp44 Arih1 Dnttip2 Gm20390 Plekhf2 B3galt6 Atp8a1 Apba1 Hycc1 Erich1 D16Ertd472e Slfn4 Csnk2b Hnrnpa0 Entpd1 Zfp707 Rbmx
Polr1f Cltc Limk1 Hspb6 Hoxb6 Itprip Tmem60 Utp14a Atp5if1 Aimp1 Tnks Bckdhb Gsto2 Wdr74 Cenpe Ruvbl2 Tbccd1 Coro2a Eri3 Rxylt1 Plin2 Mef2b Smyd4 Sec11c Rps23rg1
Lrrc57 Fam220a Fam107b Cdc20 Tor2a Aak1 Sec24a Prr14 Ro60 Akr1b1 Fdxacb1 Ogfod1 Znrf2 Yae1d1 Pdia4 Actr2 Rps6kb1 Wdr36 Rcn2 Rmi1 Dzank1 Otud6b Rspry1 Il3ra Zfp418
Tmed1 Purb Bahcc1 Agfg1 Micos13 Hoxa4 Wbp1l Dpf2 Chid1 Cabp1 Ticam1 Krtcap2 Nav2 Bod1 Lztfl1 Mink1 Swsap1 H2ac21 Smim30 Ciao1 Eif4g1 Ube4a Pld3 Efcab14 Cip2a
Chek2 Dync1i2 Gpbp1l1 Aldoc Zng1 Uba2 Nova2 Cep192 Mettl17 Prdm10 Mutyh Dnajb5 Rbm39 Thap1 Arhgap23 Vezf1 Entr1 Ppip5k2 Psd4 Polr2i Tbx3 Cptp Pfas Iffo2 Ctdsp2
Bbip1 Eloc Akirin1 Psmg3 Gtpbp3 Unc13b Zfp213 Atf6 Stil Aco1 Dnttip1 Tspan33 Hat1 Zfp658 Hic1 Tmem175 Rfwd3 Lig4 Scaf8 Hmcn1 Spty2d1 Tmem217 Gmcl1 Psmc4 Med24
Vkorc1 Zfp597 Pigf Rabep2 S100pbp Lrguk Ctdnep1 Rrp8 Tiprl Ccz1 Klf16 Nbeal2 Nub1 Tram1 Cramp1 Kif22 Cracd Smim7 Isoc2a Tex2 Ilf2 Pcsk4 Psmb8 Fuca1 Cytip
Trim56 Gbp9 Rab8a Fn1 Nprl3 Crkl Acy1 Ntn3 Zhx1 Intu Zfp808 Angptl2 Maged1 Zfp937 Pacrg Alg11 Cmc2 Top3b Adar Slc25a3 Rbm19 Phf12 Sptbn4 Asb15 Ak8
Golim4 Ppp1r3b Acad9 Pcp4l1 Ap2b1 Tacc3 Ogg1 Ghitm Zfp995 Tax1bp1 Atxn3 Ctsl Gpr83 Bpgm Mief2 Zfp703 Tap1 Ptpn18 Golga1 Pola2 Psmd10 Rtn4 Bola2 Tmco1 Nomo1
Eef1a1 Pofut1 Trappc6a Cdk12 Slc39a6 Rbm7 Gys1 Rpl24 Abce1 Hdac1 Lekr1 Uqcc1 Mocs1 Dlx1 Gatad2a Kif1a Scml4 Npat Sugct Cypt3 Actn1 Meiosin Kars1 Tfe3 Tceanc2
Nrxn2 Wwox Ppp1ca Asb2 Ube2q1 Yju2b Samsn1 Nadk2 Sumf1 Igsf9b Ttc29 Akap17b Ubap1 Cox6b2 Rtf2 Klhl12 Fbl Zfp971 Msl3 Fahd2a Wapl Mlf1 Susd6 Rexo2 Osbpl3
Ssu72 Sun2 Tmco6 Gtf2f1 Ccnc Rprd2 Arfgap2 Map2k7 Cetn3 Gmnn Znhit1 Oscp1 Ifngr1 Mrps21 Carf Ergic2 Znhit3 Cndp2 Samd3 Scfd2 Prkrip1 Foxo1 Dpp3 Rrp1 Ing5
Glcci1 Atic Mprip Slc35d2 Sec23ip Cmtr2 Crtac1 Rnaseh2a Mmaa Mrpl41 Alg14 Sumo2 Dhx36 H2-M3 Dlg3 St3gal3 Cdc25b Ntmt1 Maco1 Eml2 Rwdd2b Ptprn Letmd1 Pgk1 Mtrr
Pex1 Ppp1r9b Naxe Fgfr1 Lnx2 Rfk Dph3 Fosb Ttc13 Mysm1 Mbd4 Rad51c H2bc21 Zmat2 Pradc1 Tpx2 Ep300 Cilk1 Yipf2 Flywch2 Phf14 Ssna1 Asf1b Stk17b Dynlt2b
Btrc Khdrbs2 Acacb Kptn Elob Chst11 Casp2 Otulinl Pik3ca Mlec Spryd3 Cpne1 Sertad3 Osgin1 Anapc15 Depdc1b Banp Msx1 Atp10d Tmem120b Cactin Cdk11b Slc4a2 Erc2 Med27
Nufip2 Ilk Vezt Mri1 Ing2 Pcnp Alg10 Eif5a2 Dnajc3 Syn3 Or52e2 Fads2 Fbxo7 Hsd17b12 Sanbr St13 Crip2 Cmpk2 H1f2 Sirt7 Stk35 Set Hnrnpul2 Wdr3 Pnpla3
Poglut1 Lzic Eea1 Lax1 Dnal4 Hmgb2 Tmem179b Pi4k2a Mrpl51 Ttc41 Ppm1g Cdc25c Slc68a2 Svip Med12l Mtfr1l Ndufaf8 Safb Psph Ndufb3 Fgf15 Palb2 Snrpd2 Brd10 Rras
Clvs1 Pin1 Pabpn1 Dis3 Ppp2r2b Ssc4d Kif20a Nkx6-1 Nfkb2 Npas4 Zfp473 Fam169b Efcab7 Sdf2l1 Zfp574 Icam2 Snd1 Mmd Dusp8 Zfp513 Emc7 Zfp972 Eif3d Cdh3 Slc25a28
Fhit Pgrmc2 Ocel1 Hepacam2 Gucy1a1 Piwil2 Adamts10 Tmem129 Mpp7 Zfp949 Snrpd1 Ccdc30 H2-DMb1 Exd1 Fam20b Diaph1 Rpl23 Ccdc93 Hspa4 Rbm27 Nol8 Gdpgp1 Gnmt Kxd1 Soat2
Fdps Alyref Chmp7 Fbxo33 Adipor2 Stxbp5l Ctnnb1 Mrpl16 Ubn1 Tcaf1 Hsd3b7 Zfp189 Pno1 Hspa13 Pank1 Gltp Shisa5 Cdk5r2 Ttk Pi4ka Cacybp Ltbp2 Pabir1 Gm28557 Zdhhc3
Pola1 Hdhd5 Zdhhc18 Ckap2l Tspan31 Pithd1 Rhno1 Mark2 Mpnd Atp4a Tigd2 Tfb2m Odr4 Kmt2d Ap3d1 Fuz Vrk1 Zfp81 Fdft1 Psma3 Rnf4 Pdxdc1 Uba52 Eif3l Gm6871
Enoph1 Magi1 Ccdc171 Cep295 Akap12 Recql5 Plec Tax1bp3 Rer1 Arf1 Sgpl1 Fam72a Rhpn1 Pclo Poln Cdk5rap2 Rbm6 Add1 Dpm3 Wnt8a Scly Stoml1 Fcsk Lat Washc2
H2bc9 Foxo6 Dkc1 Gstm7 Arhgap11a Ralgapb Tsga10 Med13l Zfp46 Cox6a1 Taf10 Gga3 Myl6b Ppp1r12b Ppm1j E2f3 Cnpy3 Vps37b Vpreb1a Nup85 Jpt1 Por Dnajc7 Syna Dmbx1
Tmppe Gpx3 Rad23a Cit Osbpl8 Arel1 Tmed7 Slc25a19 Mafa Tob2 H2bc22 Txndc11 Sike1 Whamm Zfp40 Ints6 Eif3m Ccdc15 Dolpp1 Gm10715 Crtc1 Ubxn6 Mtnd2 Phax Vps50
Psenen Abcb8 Tmed10 Or4d5 Zic3 Naa35 Homez Shkbp1 Atp6v1d Trim26 Ubash3a Ascc3 Slc71a2 Parp11 Ap3s2 Atp6v0e2 Ache Fam131a Poc1a Rab11fip3 Snx27 Scoc Eaf2 Adamts15 Slc38a9
Rpl4 Nr2c2ap Sec23a Colgalt1 Vrk3 Trappc11 Prc1 AU040320 Med20 Morn1 Sar1b Spo11 Catspere2 Stradb Nfia Ebf1 Igf2bp1 Ank1 Parpbp Hilpda Npm1 Nufip1 Brme1 Rnf38 Rps14
Nmnat1 Pelo Megf9 Paip2b Neil1 Tgfbrap1 Mfap1b Gne Ufsp2 Anxa3 Trmt44 Cbfa2t2 Rmnd5a Pou6f1 Tmem170b Zfp113 Commd8 Slc35f1 Nkx3-1 Naglu Ca5b Tbc1d24 Arf2 Rcc2 Pdhx
Bcas2 Ephb3 Mob2 Naalad2 Pbx1 Gbp4 Ldlr Spink2 Hspa1b Stat3 Ppfia3 Ube3d Necab2 Qpctl Polr3a Mrps7 Sec16a Cnbp Cwf19l1 Lrp1b Aadat Rpl27a Polr2m Timm8b Hspa14
Epop Gm29609 Usp18 Neu1 Zbtb5 Map3k12 Serf2 Lrig2 Sp4 Edem1 Gng7 Calhm2 Nkiras2 Dynlt1 Irak2 Iqce Tmem8b Med28 Tesk1 Ppia Mrps11 Fpgt Map4k1 Prorsd1 Dnaaf6
Gpatch11 Abhd10 Gm14418 Itpkc Selenom Ccdc97 Ddost Ddx18 Ahcyl2 Eif4e Ttyh3 Otulin Tent5d Herpud1 Zfp287 Slc35b2 Bms1 Zfp318 Slc25a15 Brk1 Irak1bp1 Wdr24 Atp6ap1 Selenoo Cdca4
Snx11 Ankrd37 Rint1 Nr3c2 Ddx52 Smc2 Mospd2 Ugt1a6a Dcaf13 Etaa1 Plekhh3 Zfp146 Plcg1 Adam15 Zyx Tmem9 Tlx3 Gm10717 Psen1 Relch Zfyve21 Nif3l1 Rps6ka5 Csde1 Hnrnpab
Or2ag12 Prex1 Tsnaxip1 Ssbp3 Mad1l1 Klhl24 Gm14393 Slc3a2 Supt3 Slc8b1 Cdk10 Cox6c Dsn1 Gpn3 Lsm7 Eme1 Zbtb22 Stk38l Ncaph2 Srrm2 Dcp2 Nop10 Rassf5 Ppp1r11 Rrp36
Plag1 Ifit1 Dzip3 Mtmr14 Sox30 Usp36 Phlpp1 Arglu1 Mnx1 Pebp1 Foxp3 Slc4a8 Hbp1 Immt Mad2l1bp Dcps Rpl3 Stpg2 Unc50 Zfp62 Wfs1 Rnf216 Fxr2 Atg10 Ints1
Zfp623 Sort1 Cog2 Zwilch Nipa2 Mgrn1 Tulp4 Lrrc20 Arhgef6 Cdk5rap1 Glb1 Sil1 Susd3 Ruvbl1 Kdm5c Ccnyl1 Ginm1 Kctd7 Tprg1l Ube2t Ints8 Pdk1 Rpp14 Prkci Abcg5
Lsp1 Cldnd1 Ttc7 Piga Atpaf2 B4galt5 Tmem41b Srgn Gstm1 Fibp Ccdc159 Med16 Adipor1 Ranbp10 Inhca Pitpna Zfp324 Apc2 Ttc8 Wdr17 Kdsr Nqo1 Letm2 Arrdc1 Ik
Ints3 Gigyf2 Taldo1 Nipsnap3b Smim12 Ctnnd1 Ptpdc1 Mdc1 Trp53bp1 Acat2 Tube1 Cdca3 Sh2d6 Rabif Galc Mms19 Nap1l3 Mcmbp Rpl7l1 Ints14 Ngly1 Odf2 Otud5 Arf4 Ak6
Rbms2 Xkr8 Med9 Snrpf Nup54 Top2a Atf7 Zfp941 Ube2e2 Ptma Atoh1 Mamstr Spag5 Nudt21 Alg2 Tbx20 Mmut Sec11a Srf Setdb2 Hdlbp Rpia Fbxo11 Tent5b H2bc14
Ccpg1 Rufy1 Deptor Hnrnpc Eif3g Recql4 Polr3k Gtse1 Nmbr Mtarc2 Stx16 Ppp1r3c Gm11168 Lmna Rapgef6 Trdmt1 Nudt6 Septin2 Mapre2 Etv4 Chsy1 Dhrs1 Gm14322 Tlk1 Pfdn4
Usp3 Rwdd3 Coq9 Dpm2 Polr2e Zfp629 Zfp148 Dnajb12 Ascl2 Acot13 Aurkb Josd1 Suz12 Sirt2 Trim45 Lin9 Mzf1 Usp39 Polr3gl Ddx55 Ccdc186 Malt1 Nup35 Vmac Calr3
Copg1 Ubb Cyhr1 Azin2 Rxfp2 Chit1 Mcee Mzt2 Tom1l2 Arpc3 Irf2bpl Slc25a44 Ube2n Spice1 Crispld2 Mks1 Mga Elp6 H2-Q4 Tmem144 Kndc1 Marchf7 Hoxc6 Snrnp70 Milr1
Rtkn2 Shc1 Sypl1 Tlnrd1 Cnot4 Emc4 Exoc5 Champ1 Synj2 Atf7ip2 Rnf185 Lmtk2 Mcm8 Gucy1b1 Ltf Mars2 Actl6a B4galnt1 Mrpl9 Deaf1 Dnajc1 Ttc19 Socs5 Ebf2 Smtn
Med19 Fam193a Wdr18 Bsg Elk4 Eif2ak1 Rtraf Ube2s Hoxd1 Slc38a4 Psma4 Dnah6 Vps26b Actr1b Fkbp5 Snap91 Usp30 Entpd6 Fadd Mrpl1 Mpv17l2 Pgls Slc7a1 Dynll1 Pfkfb2
Dpf3 Luc7l3 Klf11 Iscu Mrpl50 Shld2 Poglut2 Nop2 Abhd12 Dlgap5 Rad9a Madd Pemt Gins2 Abcd4 Cnnm2 Dnajc17 Pop7 Haus3 Ralgapa1 Zfp217 Hpd Psmb9 Clcn3 Efcab12
Rpl32 Rusc1 Cdc14b Mms22l Bet1 Hmgn5 Rock2 Actr6 Tmem97 Coq8a Mcl1 Orc1 Chmp1b2 Gstz1 Lmtk3 Gpatch4 Cerkl Exosc1 Thoc3 Hook1 St7 Cwc25 Ehmt1 Emsy Tcf3
Gba1 Pkm Uqcrc1 H2ac10 Kbtbd4 Eif2ak3 Strip2 Pde4d Abhd17b Paip2 Taf9 Lars1 Commd4 Tubb5 Snx5 Mettl23 Pet117 Lonp2 Il4i1 Rab39a Med4 Klrg2 Zfp386 Exd2 Ubl5
Dbp H13 Bora Cry1 Psat1 Matcap1 Mdn1 Cox6b1 Tcea1 Sod2 Large2 Tsen34 Calcoco1 Spag1 Ciao3 Lysmd3 Ogt Bccip Hdhd2 Vps36 Dnaaf10 Abcb9 Zfas1 Pcca Nsdhl
Faap20 Eef1akmt1 Smarcal1 Morf4l1 Aspm Eya3 Gars1 Foxj3 Hacd2 Myo19 Vps52 Gar1 Zcchc2 Rasgrp2 Bzw2 1810010H24Rik Ccdc85b Etfdh Adipoq Dpagt1 Dmxl1 Cbr4 4933430I17Rik Rtca Coa5
Sdhaf4 Srp9 Kif24 Spsb3 Dnpep Nop14 Trmt5 Msto1 Snhg11 Mrpl11 Sfr1 Fem1b Ddit4 Btbd18 Caap1 Strbp Msh3 Pinx1 Naa20 Hcfc1 Dnajb4 Anxa6 Ccdc191 Incenp Mrps18b
Fubp3 4930522L14Rik Zfp638 Nrbp1 Zfp954 Cog5 Wasf2 Cds2 H2bc12 Fastkd2 Tmem198 Myl4 Trpt1 Pnkp Rheb Myof Orai3 Fimp1 Capns1 Rtn4ip1 Plgrkt Zswim1 Arsb Tdg B3gat1
Kpnb1 Abcb6 Prkcsh Dnajc12 Ppih Rps15a Mad2l1 Naa60 Psmd7 Ube2j2 Cops8 Cox15 St3gal6 Chmp5 Prkch Oaz1 Rbsn Epn1 Dbf4 Skic3 Reln Pnn Gtf2a2 Med8 Rpsa
Dennd4c Myh10 Serbp1 Zfp384 Hoga1 Trmt112 Ccdc51 Xab2 Abraxas2 Ranbp6 Sun1 Rgs9 Acin1 Pogz Gca Topbp1 Gcn1 Pbx3 Vcf1 Grk6 Gps2 Acbd5 Bola1 Mroh1 Slc38a10
Snupn Scrib Mrps31 Zcchc14 Slc13a4 Zfp661 Hspa9 Polr2j Carm1 Patz1 Ptpa Atg4d Nucb2 Psmc6 Hoxa7 Nubpl Def6 Rfxank Rbmxl2 Borcs8 A830005F24Rik Txlng Pmaip1 Zfp932 Fastkd1
Hmgb3 Golph3l Vcf2 Brip1 Tbl3 Gnai2 2610008E11Rik Morf4l2 Faf1 Bckdk Synm Zbtb20 Gm3604 Scd1 Sacm1l Ndufb6 Cdk1 Psmd3 Dad1 Zcwpw1 Inip Tet1 Ap1b1 E2f7 B3galnt2
Lratd1 Tcte2 Gng3 Uqcrfs1 Nelfcd Lztr1 Sspo Man2b2 Sfi1 Lrriq1 Vmn1r4 Cops5 Rec8 Tmem161a Mtf2 Tango2 Ankrd39 Disp2 Luc7l Dnai7 Npff Nopchap1 Fam204a Mfn1 Mcub
Prkd2 Lrfn2 Prcc Dguok Nfatc2ip Wdr5b Alg8 Epg5 Arl4a Aldh4a1 Pum3 Fbxl18 Lemd2 Ptcd2 Chpf Rnf10 Ndufa11 Fam117a Mllt10 Ift172 Mier1 Tmtc4 Zfp277 Ing3 Rsu1
Nvl Atad2 Fam161b Ticrr Klhdc4 Tti1 Shisa7 Prkaca Ovch2 Kif14 Srrm3 Tmem230 Fmn1 Tgfb2 Baz1a Lrrc3 Cited4 Nbeal1 Rps18 Pacsin2 Rbbp4 Zbtb18 Hnrnpf 2610318N02Rik Itprid2
Kcnab2 Insig2 Dot1l Copg2 Meioc Tsn Ighv1-67 Hsd17b7 Ube2d3 Dck Snrpg Vegfa Tfdp2 Ric8b Ndufab1 Ppil1 Pskh1 Fam184a Ifnar1 Ptprs Calm2 Trim59 Ttll9 Myd88 Pdpk1
Zbtb6 Zfp1004 Thtpa Zfp599 Arl8b Nelfa Coa3 Jakmip1 Vps9d1 Cd99l2 Mapk14 Wdr19 Ints11 Lmo4 Mia3 Kif17 Pdzd7 Trappc2b Eif4g3 Osbpl9 Lcorl Mtmr6 Ppil4 Tex12 Eid2b
Sdf4 Rpe Zfp169 Cdkn2aip Esrra Xntrpc Smndc1 Ndufb5 Tnfrsf9 Hnrnpa1 Wdr82 Txnl1 Srsf3 Srsf9 Yeats4 Daxx Creg1 Gpc2 Gpx1 Cfl2 Aplp2 Ak2 Nphp1 Zfp952 Safb2
Col5a3 Pgap2 Twf1 Stx12 Nfkbib Map2k1 Dnaja2 Gpalpp1 Bnip3l Cpsf1 Zfp825 Tm2d3 Itm2b Ift52 Nsd3 Dcakd Hoxc12 Cdipt Snn Cdc6 Usp48 Mboat7 Cycs Elp1 Gosr2
Stx6 Cenph Ess2 Coro7 Mtnap1 Vasn Uhrf2 Dpysl2 Txnrd1 Nedd9 Gpa33 Ndufb10 Terb1 Map3k11 Cmtr1 Dhx38 Cep20 Zscan22 Syvn1 Utp23 Ywhaq Ctdp1 BC025920 Uvssa Mrtfa
Gm15446 Ankrd13c Chchd6 Parn Ccdc148 Adh5 Ybx2 Peds1 Msh6 Daam1 Wasl Brd8 Zdhhc13 Ccdc92 Klhl25 Xpo5 Zfp938 Mcu Cfap299 Elavl1 Cdk2ap2 Nsmce2 Atcay Faap100 Sorbs2
Echdc1 Thada Zfp960 Rassf1 Lins1 Bet1l Zfp958 Nsl1 Stard13 Cox5a Stpg1 Dtwd2 Morn5 Egf Dennd3 Irf1 Nudt16 Cox19 Trim37 Rapsn Ifit2 Xrn2 Gcsh Antkmt Lmln
Gpat2 Plekha1 Arl5b Polr3c Rps11 Sacs Rbm25 Cbarp Wars2 G3bp1 Cop1 Zfp936 Srek1ip1 Gas1 Brap Swt1 Ercc6l Lamtor1 Rpl23a Pld1 Mbip Ggct Dusp28 Setd5 Lyset
Apbb3 Rp2 Tbc1d7 Pigo Mamdc4 Uqcrq Fhip2a Eef1e1 Wdr43 Aldh7a1 Rmdn1 H2bc18 Msh2 Gpr158 Arid1a Camk2d Haus2 Eef1akmt3 Gm28036 Galk2 Zfp963 Tbp Uba3 Hip1 Wdr89
Rps3a1 Coq5 Psmc1 Cdkl5 Ppp1r10 Scn3a Nanp Impdh1 Nr6a1 Heca Sh3kbp1 Lipa Man1b1 Ift46 Adgre5 Megf8 Cenpn Anapc16 Becn1 Slc39a13 Pard3 Tm9sf1 Dnaaf3 Gm28778 Socs4
Imp3 Tinf2 Hoxb1 Capza2 Ehhadh Lrrc56 Txn2 Chmp2b Nr1d2 Cyp4f16 Mtln Eprs1 Rpl29 Zbtb7a Pomgnt1 Zw10 Nadk Sptlc2 Rhoq U2af2 Hacl2 Nup93 Sft2d1 Zbtb24 Adgra2
Agtpbp1 Neurl4 Ccdc102a Zc3h13 Stk11 Ppfia1 Pigc Patl2 Meak7 Jarid2 Polr2l Sqle Sh2d5 Dusp6 Btbd8 Ip6k2 Trim46 Snrpa1 Osbpl2 Copb1 Ccdc61 Kmt2a Ubxn7 Zswim3 Pheta2
Dyrk1b Zfp994 Asxl1 Fam221a Csnk1g1 Ift74 Gtf2e1 Chaf1b Slc25a39 Arx Gm10718 Cep57 Terf2ip Jmjd6 Mbd5

Transcription factor: Nfya (nuclear transcription factor-Y alpha)
